Organism: Homo sapiens
Source: Enrichr library Rare Diseases AutoRIF ARCHS4 Predictions
Set type: genes associated with a disease
Resource: https://amp.pharm.mssm.edu/geneshot/

Genes (200):
CHL1, SCN2A, KIF21A, AGAP1, SYT11, TUB, RTN4, SRGAP1, ADGRL1, USP22, BSN, CELSR2, TRIM2, RIMS3, DPYSL3, CAMSAP2, ADGRB2, NRXN2, PTPRS, NCAM1, SCN8A, CADPS, NSG2, MACF1, KALRN,
CACNG7, ADGRL3, FLRT2, FZD3, APP, WDFY3, DLGAP1, DCLK2, NRXN1, DST, DIRAS1, RAB6B, ATP8A2, GALNT17, PCDH10, SPIN1, KIF3C, CDON, EXOC6B, ARHGEF9, CLASP1, MEIS3, TENM4, NREP, HECTD4,
PLEKHG5, DCHS1, NCKAP1, ZNF445, KATNAL1, MTCL2, STOX2, KCNQ2, NUAK1, FOXK1, LRP6, MAPT, MAP4, PBX1, INPP5F, AFDN, WASF3, RAB3C, QKI, CTIF, TAOK1, SRGAP3, POGZ, PRRC2B, ITSN1,
TTLL7, CDKL5, BMPR2, AMER2, ZFYVE9, DNAJC6, CLASP2, AKT3, SDK2, GPR137C, PCLO, SHC3, TANC2, CTNNA2, YLPM1, PSD3, MYT1L, B3GAT1, ARHGAP21, RABGAP1, RBFOX2, TNKS, KIF1B, PTPRD, ARHGAP35,
PREPL, GNAO1, CDH2, CTNND2, CHD7, GRIN2A, CDK5R1, PNMA2, KIF1A, NTRK3, CADM3, KIF5C, RASAL2, FAT3, RUNX1T1, FAM168A, APBA1, ZNF462, NMNAT2, FMN2, VANGL2, CLIP3, SEPTIN3, SNAP91, AKAP6,
NFASC, EIF4G3, NRCAM, YWHAG, ATP9A, C14orf132, B4GALNT4, SCRN1, ZYG11B, DCLK1, SCN3B, RUFY3, NEO1, NDRG4, SPTAN1, LSAMP, RP3-403A15.5, GRIA2, SLC22A17, ZNF532, ZNF704, KLC1, ANK2, FAM131B, FRRS1L,
PPFIA2, SCD5, CEP170, MEGF8, HERC2, SPAG9, ABI2, GRIN2B, ADCY1, UNC13A, MAP2, ATRNL1, ATCAY, TMOD2, DTNA, TMEM178B, TENM3, KCNQ3, DOCK3, CSNK1E, NLGN2, KIAA1549, ARHGEF12, ANK3, MPDZ,
MRTFB, EPB41L1, HIPK2, DPYSL5, NF1, INTU, PAFAH1B1, DIP2C, DYNC1H1, APLP1, CADM2, APC, FRMD4A, ARNT2, KIDINS220, FUT9, HECW1, CSRNP3, NBEA, LONRF2, PRRT2, ENC1, CLCN4, DLG2, KIAA1549L

Set: Chromosome 3 duplication syndrome
